GO term: negative regulation of erythrocyte differentiation
Species: Mus musculus
Database: Gene Ontology annotations
Description: Any process that stops, prevents, or reduces the frequency, rate or extent of erythrocyte differentiation.
Identifier: GO:0045647
Synonyms: down regulation of erythrocyte differentiation; down-regulation of erythrocyte differentiation; downregulation of erythrocyte differentiation; negative regulation of RBC differentiation; negative regulation of red blood cell differentiation
Parent terms: is a negative regulation of myeloid cell differentiation; is a regulation of erythrocyte differentiation
Regulates: negatively regulates erythrocyte differentiation
Aspect: biological process
Evidence codes: IEA electronic annotation; IGI genetic interaction; IMP mutant phenotype; ISO sequence orthology; ISS sequence or structural similarity

Genes annotated directly (11):
- Lmo2 (LIM domain only 2): involved in, IMP PMID:9391090
- Ldb1 (LIM domain binding 1): involved in, IMP PMID:9391090
- Stat5b (signal transducer and activator of transcription 5B): acts upstream of or within, IGI with Stat5a (occurs in spleen; negatively regulates erythrocyte differentiation) PMID:10072077 | involved in, IEA
- Zfp36 (zinc finger protein 36): involved in, ISS; IEA; ISO
- Mafb (MAF bZIP transcription factor B): involved in, IEA; ISO
- Hspa9 (heat shock protein family A (Hsp70) member 9): involved in, ISS; IEA; ISO
- Stat5a (signal transducer and activator of transcription 5A): acts upstream of or within, IGI with Stat5b (occurs in spleen; negatively regulates erythrocyte differentiation) PMID:10072077 | involved in, IEA
- Hoxa5 (homeobox A5): involved in, IEA; ISO
- Klf13 (Kruppel-like transcription factor 13): involved in, IMP PMID:18285334
- Ypel4 (yippee like 4): acts upstream of or within, IMP (occurs in reticulocyte) PMID:34354145
- Zfp36l1 (zinc finger protein 36, C3H type-like 1): involved in, ISS; IEA; ISO
